# transcription coregulator binding

Organism: Sus scrofa
Source: Gene Ontology annotations
Aspect: molecular function
Evidence codes: IBA biological aspect of ancestor; IEA electronic annotation

Binding to a transcription coregulator, a protein involved in regulation of transcription via protein-protein interactions with transcription factors and other transcription regulatory proteins. Cofactors do not bind DNA directly, but rather mediate protein-protein interactions between regulatory transcription factors and the basal transcription machinery.

Genes annotated directly (1):
- CTBP2 (C-terminal binding protein 2): enables, IBA

Genes annotated directly: enables, IEA (23):
SMARCD3, SP1, EP300, ESR1, HDAC2, LMO2, HAND1, RXRA, GATA1, SMARCA4, CTNNB1, PBX1, RFX5, TWIST1, SREBF1, NR5A1, NR5A2, MYC, ZNF618, CHD6, LHX3, NR1H4, CREB3

Further genes annotated to more specific terms (52):
- A0A8D0P6A0
- AHR (aryl hydrocarbon receptor)
- ATF7 (activating transcription factor 7)
- CCNT2 (cyclin T2)
- CIT (citron rho-interacting serine/threonine kinase)
- CREBBP (CREB binding protein)
- CTNNBIP1 (catenin beta interacting protein 1)
- EHMT1 (euchromatic histone lysine methyltransferase 1)
- EHMT2 (euchromatic histone lysine methyltransferase 2)
- EPAS1 (endothelial PAS domain protein 1)
- ETS1 (ETS proto-oncogene 1, transcription factor)
- FAM89B (family with sequence similarity 89 member B)
- GATA3 (GATA binding protein 3)
- GATA4 (GATA binding protein 4)
- GATA6 (GATA binding protein 6)
- HDAC3 (histone deacetylase 3)
- HDAC5 (histone deacetylase 5)
- HDAC6 (histone deacetylase 6)
- HIF1A (hypoxia inducible factor 1 subunit alpha)
- LCOR (ligand dependent nuclear receptor corepressor)
- LEF1 (lymphoid enhancer binding factor 1)
- MED1 (mediator complex subunit 1)
- MED6 (mediator complex subunit 6)
- MTF2 (metal response element binding transcription factor 2)
- NEK6 (NIMA related kinase 6)
- NHLH2 (nescient helix-loop-helix 2)
- NR1D1 (nuclear receptor subfamily 1 group D member 1)
- PER1 (period circadian regulator 1)
- PER2 (period circadian regulator 2)
- PER3 (period circadian regulator 3)
- PGR (progesterone receptor)
- PHF1 (PHD finger protein 1)
- PHF12 (PHD finger protein 12)
- PPARD (peroxisome proliferator activated receptor delta)
- RARA (retinoic acid receptor alpha)
- RELA (RELA proto-oncogene, NF-kB subunit)
- RPL23 (ribosomal protein L23)
- RUNX3 (RUNX family transcription factor 3)
- SIX3 (SIX homeobox 3)
- SMAD4 (SMAD family member 4)
- STK36 (serine/threonine kinase 36)
- SUZ12 (SUZ12 polycomb repressive complex 2 subunit)
- TCF7L2 (transcription factor 7 like 2)
- TEAD2 (TEA domain transcription factor 2)
- TERT (telomerase reverse transcriptase)
- THAP7 (THAP domain containing 7)
- ZBTB16 (zinc finger and BTB domain containing 16)
- ZBTB17 (zinc finger and BTB domain containing 17)
- ZBTB49 (zinc finger and BTB domain containing 49)
- ZBTB7A (zinc finger and BTB domain containing 7A)
- ZBTB8A (zinc finger and BTB domain containing 8A)
- ZNF644 (zinc finger protein 644)

Identifier: GO:0001221
Parent terms: is a transcription factor binding
Child terms with annotated genes: transcription corepressor binding (32); transcription coactivator binding (30)
